Organism: Homo sapiens
Source: Probes & Drugs

Targets (7):
- KMT2A (lysine methyltransferase 2A): biochemical pActivity 4.85
- LMNA (lamin A/C): biochemical pActivity 8.05
- RORC (RAR related orphan receptor C): biochemical pActivity 4.45
- FTL (ferritin light chain): biochemical pActivity 4.6
- POLB (DNA polymerase beta): biochemical pActivity 5.35
- MEN1 (menin 1): biochemical pActivity 4.85
- MAPT (microtubule associated protein tau): biochemical pActivity 4.8

Compound: PD228303
